pancreatic D cell differentiation
Danio rerio, ZFIN single-gene phenotypes, by affected structure or process

The process in which relatively unspecialized cells acquire specialized structural and functional features that characterize a pancreatic delta cell. A delta cell is a cell of the pancreas that produces somatostatin.

Identifier: GO:0003311
Synonyms: pancreatic delta cell differentiation
Parent terms: is a intestinal type D enteroendocrine cell differentiation; part of endocrine pancreas development
Aspect: biological process

Genes whose perturbation gives this phenotype (1):
- cdx4 (caudal type homeobox 4): (disrupted) cdx4<tv205c/tv205c> ZDB-PUB-170323-8
